Organism: Homo sapiens
Source: Probes & Drugs

Targets (5):
- AKT3 (AKT serine/threonine kinase 3): inhibitor; biochemical pActivity 5.77
- COQ8A (coenzyme Q8A): inhibitor; biochemical pActivity 6.02
- MAP2K5 (mitogen-activated protein kinase kinase 5): inhibitor; biochemical pActivity 5.65
- NQO1 (NAD(P)H quinone dehydrogenase 1): inhibitor; biochemical pActivity 5.76
- TNK1 (tyrosine kinase non receptor 1): inhibitor; biochemical pActivity 5.98

Compound: GW284543
